neoplasia of the nasopharynx
Homo sapiens, Harmonizome dataset GWASdb SNP-Phenotype Associations

Link: http://jjwanglab.org/gwasdb/gwasdb2/gwasdb2/go_trait/HP:0100630
Set type: phenotype
Association: gene-phenotype associations by manual GWAS curation
Measurement: genetic association by data aggregation from genome-wide association and other genetic association studies

Genes (84):
FGFR2, CHRNA3, KITLG, MSMB, SMAD7, CDK10, HYKK, ALDH2, ADH1B, ITGA6, IRF4, IKZF1, ARID5B, HNF1B, BARD1, TERT, PIGU, PDLIM5, CDKN2B-AS1, CASC15, TYR, BAK1, GABBR1, RTEL1, PADI6,
APOM, POLR1HASP, CLPTM1L, ACOXL, PSCA, NR5A2, EEFSEC, SLC22A3, SP140, POU2AF3, EMBP1, LMTK2, PLA2G6, FARP2, TNFRSF19, LSP1, PRKD2, RHPN2, EHBP1, PHLDB1, MECOM, CDH1, THADA, RNF146, ITGA9,
MAP1LC3B2, COL1A1, CTBP2, RAD51B, MT1A, CEBPE, ZNF230, MTAP, TNRC6B, TGM5, ACTA2, LINC00299, EIPR1, JAZF1, CTDSPL, UCK2, RYR2, ABCC4, PKHD1, RBMS3, KCNE4, HAPLN1, CPEB1, ST6GALNAC3, SDCCAG8,
KCNMB2, FBN1, GRIK1, SPATA22, IL1RAP, HCN1, PARD3, CEMIP, HLA-F
